# HP_EXCESSIVE_DAYTIME_SOMNOLENCE

Organism: Homo sapiens
Source: MSigDB 2026.2.Hs, Human Phenotype Ontology

Excessive daytime somnolence. A state of abnormally strong desire for sleep during the daytime. [PMID:32901432]

Members (96):
ABAT, ACAT1, AIP, AKT1, ASH1L, BAP1, BRAF, CLCNKB, CNBP, COA8, CTNNB1, CTSH, DHCR7, DMPK, DNMT1, DOK7, DPYS, DUOX2, FBP1, FKRP, FKTN, FOXE1, GJB1, GLDN, GPR101,
HCRT, HERC2, HEXB, HLA-DQB1, HLA-DRB1, HMBS, HMGCL, HTT, IL12A, IL12RB1, IRF5, KIF21A, LARGE1, MAGEL2, MKRN3, MMEL1, MOG, MTRR, MUSK, MYOD1, NAA10, NF2, NKX2-1, NKX2-5, NPAP1,
NUP88, OPLAH, P2RY11, PAX8, PDGFB, PIK3CA, POMT1, POMT2, POU2AF1, PRNP, PRPS1, PRR12, PTRHD1, PTS, PWAR1, PWRN1, RAPSN, SLC12A3, SLC18A3, SLC22A5, SLC26A4, SLC2A3, SMARCB1, SMARCE1, SMO,
SNORD115-1, SNORD116-1, SPIB, SUFU, TBC1D24, TBK1, TDP2, TERT, TICAM1, TLR3, TNFSF15, TNFSF4, TNPO3, TRAF3, TRAF7, TRANK1, TSHR, TUBA1A, TWNK, UNC93B1, ZNF365

Exact source: HP:0001262
